Disease: dilated cardiomyopathy 1HH
Species: Mus musculus
Database: Rat Genome Database disease ontology annotations
Description: A dilated cardiomyopathy that has material basis in mutation in the BAG3 gene on chromosome 10q26.11.
Identifier: DOID:0110448
Synonyms: CMD1HH
Parent terms: is a autosomal dominant disease; is a dilated cardiomyopathy
Evidence codes: IAGP association of genotype and phenotype; ISO sequence orthology

Genes annotated directly (1):
- Bag3 (BCL2-associated athanogene 3): IAGP from MouseDO; ISO from OMIM; ISO from ClinVar PMID:16199547
